Organism: Mus musculus
Source: Gene Ontology annotations
Aspect: biological process
Evidence codes: IBA biological aspect of ancestor; IMP mutant phenotype

Genes annotated directly (1):
- Polr2m (polymerase (RNA) II (DNA directed) polypeptide M): involved in, IMP PMID:14602821; IBA

GO term: maintenance of ER location
Any process in which the endoplasmic reticulum is maintained in a specific location within a cell and prevented from moving elsewhere.
Identifier: GO:0051685
Synonyms: maintenance of endoplasmic reticulum localization
Parent terms: is a endoplasmic reticulum localization; is a maintenance of organelle location
